Regulator: Sirt1 (sirtuin 1)
Species: Mus musculus
Database: RegNetwork

Targets (104):
Myc, Atg7, Sfrp2, Taf1b, Ncor2, Dyrk1a, Mecp2, H3f3a, Nhlh2, Irs1, Zyx, Pparg, Ncor1, Zfp236, Trp53, Wrn, Smad7, Ndrg1, Cebpa, Abcb1b, Cdk1, Clock, Akt1, Fosb, Ccnb1,
Jun, Hnf4a, H2az1, H3c7, Ppargc1a, Foxo4, Per2, Adam10, Rpgrip1l, Dyrk3, Foxo1, Nr1h3, Parp2, Nfe2, Rarb, Pax3, Hdac1, Rela, Rara, Eif2s1, Birc5, Ppara, Snw1, Mmp9, Mapk9,
Kat2b, Fos, Dbp, Kat8, Hic1, Cited4, Adipoq, Sox9, Nampt, Ncoa3, Nr1h4, Csnk2a2, Olr1, Th, Bahd1, Maoa, Bcl11a, Fgf21, Bmal1, Sod2, Xrcc6, Ucp2, Rps19bp1, Bclaf1, Dvl1,
Hdac11, Ubc, Kat5, Ep300, H3c10, Ndn, H3c11, Srebf1, Hes1, Cdkn2a, Neurog2, Stat3, Pml, Nr1h2, H3c8, Nr0b2, Elavl1, Poli, Agrp, Fhl2, Acaca, Nos3, Eya1, Esrra, Hoxb1,
Hnf1a, Tert, Ezh2, Irs2
